Organism: Homo sapiens
Source: Harmonizome dataset DisGeNET Gene-Disease Associations
Set type: disease
Association: gene-disease associations curated from genetic association studies
Measurement: genetic association by data aggregation from genome-wide association and other genetic association studies

Genes (17):
APBA2, APC, AXIN2, BRAF, CHGA, CTNNB1, FAP, GAST, GNAS, KRAS, MCC, MUC5AC, MUC6, SFRP1, SFRP2, SFRP4, TP53

Set: Fundic Gland Polyp
Link: https://www.disgenet.org/browser/0/1/0/C0920184
